lipid metabolic process
Candida tropicalis MYA-3404, Gene Ontology annotations

The chemical reactions and pathways involving lipids, compounds soluble in an organic solvent but not, or sparingly, in an aqueous solvent. Includes fatty acids; neutral fats, other fatty-acid esters, and soaps; long-chain (fatty) alcohols and waxes; sphingoids and other long-chain bases; glycolipids, phospholipids and sphingolipids; and carotenes, polyprenols, sterols, terpenes and other isoprenoids.

Identifier: GO:0006629
Synonyms: lipid metabolism
Parent terms: is a primary metabolic process
Child terms with annotated genes: fatty acid metabolic process (34); phospholipid metabolic process (65); sphingolipid metabolic process (20); isoprenoid metabolic process (11); steroid metabolic process (21); lipid biosynthetic process (99); lipid catabolic process (25); lipid modification (16); glycerolipid metabolic process (44); fatty acid derivative metabolic process (2); liposaccharide metabolic process (27)
Aspect: biological process
Evidence codes: IEA electronic annotation

Genes annotated directly: acts upstream of or within, IEA (26):
- ATG15 (triglyceride lipase)
- CTRG_00033 (putative lipase)
- CTRG_01138 (uncharacterized protein)
- CTRG_01278 (uncharacterized protein)
- CTRG_01371 (phosphatidylinositol-specific phospholipase C)
- CTRG_01683 (sterol esterase)
- CTRG_02618 (lysophospholipase)
- CTRG_02805 (phosphatidylglycerol phospholipase)
- CTRG_02964 (uncharacterized protein)
- CTRG_04406 (trans-2-enoyl-CoA reductase (NADPH))
- CTRG_04630 (uncharacterized protein)
- CTRG_06185 (uncharacterized protein)
- DES1 (Des1p)
- DFG10 (putative polyprenol reductase)
- FAD2 (Fad2p)
- FAD3 (Fad3p)
- GDE1 (glycerophosphocholine phosphodiesterase)
- IAH1 (isoamyl acetate-hydrolyzing esterase)
- LRO1 (phospholipid:diacylglycerol acyltransferase)
- OLE1 (stearoyl-CoA 9-desaturase)
- OLE2 (Ole2p)
- PHO81 (Pho81p)
- PLC1 (phosphatidylinositol phospholipase C)
- PLC2 (Plc2p)
- SLD1 (Sld1p)
- TGL99 (Tgl99p)

Further genes annotated to more specific terms (148):
- ACC1 (acetyl-CoA carboxylase)
- ACP1 (Acp1p)
- ACP12 (acyl carrier protein)
- ADR1 (DNA-binding transcription factor)
- ALG9 (dolichyl-P-Man:Man(6)GlcNAc(2)-PP-dolichol alpha-1,2-mannosyltransferase)
- ALK8 (Alk8p)
- ARV1 (sterol homeostasis protein)
- BMT5 (Bmt5p)
- BMT6 (Bmt6p)
- CAP1 (DNA-binding transcription factor)
- CAT2 (carnitine O-acetyltransferase)
- CCC1 (Ccc1p)
- CCC2 (Cu(2+)-transporting P-type ATPase)
- CEM1 (fatty acid synthase)
- CHO1 (CDP-diacylglycerol-serine O-phosphatidyltransferase)
- CHO2 (phosphatidylethanolamine N-methyltransferase)
- CMD1 (calmodulin)
- CTF1 (Ctf1p)
- CTRG_00131 (glycosylphosphatidylinositol-alpha 1,4 mannosyltransferase I)
- CTRG_00151 (mannose-ethanolamine phosphotransferase)
- CTRG_00620 (ketoreductase)
- CTRG_00683 (uncharacterized protein)
- CTRG_00959 (uncharacterized protein)
- CTRG_01016 (trans-hexaprenyltranstransferase)
- CTRG_01633 (uncharacterized protein)
- CTRG_01733 (uncharacterized protein)
- CTRG_01741 (NRAMP family metal ion transporter)
- CTRG_01915 (uncharacterized protein)
- CTRG_01920 (uncharacterized protein)
- CTRG_02215 (phosphatidylinositol phosphate kinase family protein)
- CTRG_02511 (bifunctional choline kinase/ethanolamine kinase)
- CTRG_02799 (lipase 1 precursor)
- CTRG_02830 (uncharacterized protein)
- CTRG_02894 (lysophospholipase 2 precursor)
- CTRG_02895 (lysophospholipase 2 precursor)
- CTRG_02896 (lysophospholipase 2 precursor)
- CTRG_02897 (lysophospholipase 2 precursor)
- CTRG_02963 (halotolerance protein HAL2)
- CTRG_02996 (iron transport multicopper oxidase FET3 precursor)
- CTRG_03052 (lipase family protein)
- CTRG_03167 (serine/threonine protein kinase)
- CTRG_03300 (glycerophosphocholine acyltransferase)
- CTRG_03523 (PDPK1 family serine/threonine-protein kinase)
- CTRG_03653 (ERG2 family protein)
- CTRG_03885 (uncharacterized protein)
- CTRG_04055 (CDP-diacylglycerol--inositol 3-phosphatidyltransferase)
- CTRG_04284 (cardiolipin synthase)
- CTRG_04730 (GPI-anchor transamidase)
- CTRG_04738 (uncharacterized protein)
- CTRG_04781 (lipoyl(octanoyl) transferase)
- CTRG_04862 (uncharacterized protein)
- CTRG_05003 (bifunctional diacylglycerol cholinephosphotransferase/ethanolaminephosphotransferase)
- CTRG_05289 (phosphoinositide 5-phosphatase)
- CTRG_05529 (uncharacterized protein)
- CTRG_05530 (uncharacterized protein)
- CTRG_05556 (GPI-anchor transamidase subunit)
- CTRG_05775 (phosphatidylinositol-3-/phosphoinositide 5-phosphatase)
- CTRG_05951 (uncharacterized protein)
- CTRG_06109 (putative lipase)
- CTRG_06112 (putative glycosylphosphatidylinositol-alpha 1,2 mannosyltransferase)
- CTRG_06238 (phosphatidylinositol 4-kinase PIK1a)
- CWH8 (Cwh8p)
- CYB5 (Cyb5p)
- DPP3 (bifunctional diacylglycerol diphosphate phosphatase/phosphatidate phosphatase)
- EBP1 (Ebp1p)
- ECM39 (dolichyl-P-Man:Man(7)GlcNAc(2)-PP-dolichol alpha-1,6-mannosyltransferase)
- ERG1 (squalene monooxygenase)
- ERG11 (sterol 14-demethylase)
- ERG12 (mevalonate kinase)
- ERG13 (hydroxymethylglutaryl-CoA synthase)
- ERG2 (C-8 sterol isomerase)
- ERG20 (bifunctional (2E,6E)-farnesyl diphosphate synthase/dimethylallyltranstransferase)
- ERG24 (delta(14)-sterol reductase)
- ERG25 (methylsterol monooxygenase)
- ERG251 (Erg251p)
- ERG26 (sterol-4-alpha-carboxylate 3-dehydrogenase (decarboxylating))
- ERG27 (3-keto-steroid reductase)
- ERG3 (C-5 sterol desaturase)
- ERG6 (sterol 24-C-methyltransferase)
- ERG7 (lanosterol synthase)
- ERG9 (bifunctional farnesyl-diphosphate farnesyltransferase/squalene synthase)
- FAB1 (1-phosphatidylinositol-3-phosphate 5-kinase)
- FAS1 (tetrafunctional fatty acid synthase subunit)
- FAS2 (trifunctional fatty acid synthase subunit)
- FEN1 (fatty acid elongase)
- FEN12 (fatty acid elongase)
- FLO8 (Flo8p)
- FOX2 (bifunctional hydroxyacyl-CoA dehydrogenase/enoyl-CoA hydratase)
- FTH1 (Fth1p)
- FTR1 (high-affinity iron permease)
- GCD1 (translation initiation factor eIF2B subunit gamma)
- GLR1 (glutathione-disulfide reductase)
- GPI1 (phosphatidylinositol N-acetylglucosaminyltransferase)
- GPI19 (phosphatidylinositol N-acetylglucosaminyltransferase)
- GPI2 (phosphatidylinositol N-acetylglucosaminyltransferase)
- GPI7 (mannose-ethanolamine phosphotransferase)
- GPX3 (Gpx3p)
- GWT1 (glucosaminyl-phosphotidylinositol O-acyltransferase)
- HMG1 (hydroxymethylglutaryl-CoA reductase (NADPH))
- HOG1 (mitogen-activated protein kinase)
- HPD1 (Hpd1p)
- HSX11 (Hsx11p)
- IDI1 (isopentenyl-diphosphate delta-isomerase)
- INO1 (inositol-3-phosphate synthase)
- INP51 (phosphoinositide 5-phosphatase)
- IPT1 (inositolphosphotransferase)
- KSR1 (3-dehydrosphinganine reductase)
- LAB5 (putative lipoate synthase)
- LAC1 (Lac1p)
- LAG1 (sphingosine N-acyltransferase)
- LIP1 (Lip1p)
- LIP7 (Lip7p)
- LPT1 (lysophospholipid acyltransferase)
- MCD4 (mannose-ethanolamine phosphotransferase)
- MIT1 (mannosylinositol phosphorylceramide synthase catalytic subunit)
- MSS4 (1-phosphatidylinositol-4-phosphate 5-kinase)
- MTS1 (Mts1p)
- MVD (diphosphomevalonate decarboxylase)
- OPI1 (transcriptional regulator)
- OPI3 (bifunctional phosphatidyl-N-methylethanolamine N-methyltransferase/phosphatidyl-N-dimethylethanolamine N-methyltransferase)
- PBS2 (mitogen-activated protein kinase kinase)
- PEL1 (CDP-diacylglycerol--glycerol-3-phosphate 3-phosphatidyltransferase)
- PEX5 (Pex5p)
- PIKA (1-phosphatidylinositol 4-kinase)
- PLB3 (lysophospholipase)
- PLB4.5 (Plb4.5p)
- PLB5 (Plb5p)
- POX1 (Pox1p)
- POX1-3 (acyl-CoA oxidase)
- PPT2 (holo-)
- PSD1 (phosphatidylserine decarboxylase 1)
- PSD2 (phosphatidylserine decarboxylase 2)
- PXP2 (Pxp2p)
- RER2 (ditrans,polycis-polyprenyl diphosphate synthase)
- RTA2 (phospholipid-translocating ATPase)
- SEC14 (phosphatidylinositol/phosphatidylcholine transfer protein)
- SLC1 (1-acylglycerol-3-phosphate O-acyltransferase)
- SLP2 (Slp2p)
- SMP3 (glycosylphosphatidylinositol-alpha 1,2 mannosyltransferase)
- SPO1 (putative carboxylic ester hydrolase)
- SPT14 (phosphatidylinositol N-acetylglucosaminyltransferase)
- SPT23 (Spt23p)
- SSK2 (mitogen-activated protein kinase kinase kinase)
- STT4 (1-phosphatidylinositol 4-kinase)
- SUR2 (sphingosine hydroxylase)
- UPC2 (Upc2p)
- VPS34 (phosphatidylinositol 3-kinase)
- YDC1 (alkaline dihydroceramidase)
